chemokine binding
Macaca mulatta, Gene Ontology annotations

Binding to a chemokine. Chemokines are a family of small chemotactic cytokines; their name is derived from their ability to induce directed chemotaxis in nearby responsive cells. All chemokines possess a number of conserved cysteine residues involved in intramolecular disulfide bond formation. Some chemokines are considered pro-inflammatory and can be induced during an immune response to recruit cells of the immune system to a site of infection, while others are considered homeostatic and are involved in controlling the migration of cells during normal processes of tissue maintenance or development. Chemokines are found in all vertebrates, some viruses and some bacteria.

Identifier: GO:0019956
Parent terms: is a cytokine binding
Child terms with annotated genes: C-C chemokine binding (25); C-X-C chemokine binding (5); C-X3-C chemokine binding (5)
Aspect: molecular function
Evidence codes: IEA electronic annotation

Genes annotated directly: enables, IEA (5):
PDPN ACKR4 CXCR3 ACKR3 ACKR1

Further genes annotated to more specific terms (25):
CCR6, CCR4, CCRL2, ITGB1, ZFP36, CCR5, ACKR5, CCR10, ITGAV, ITGB3, CCR7, XCR1, CXCR6, CXCR5, CCR1, CCR2, CXCR2, CX3CR1, CCR8, CXCR1, CCR9, CXCR4, CCR3, ACKR2, ITGA4
